# GOBP_NEGATIVE_REGULATION_OF_FAT_CELL_PROLIFERATION

Organism: Homo sapiens
Source: MSigDB 2026.2.Hs, GO biological process

negative regulation of fat cell proliferation

Members (9):
E2F1 E2F3 IL6 IL6R IL6ST OVOL2 PER2 TFDP1 TREM2

Exact source: GO:0070345
